Organism: Mus musculus
Source: miEAA, GO Annotations indirect mature

microRNAs (1):
mmu-miR-124-3p

microRNA set: fucosidase activity (GO:0015928)
